PCDH20 (Homo sapiens): relations recorded in MSigDB transcription factor motif sets

PCDH20 has its expression controlled by MAZ; POU2F1.